Gene list: Secretion (GO:0046903)
Species: Homo sapiens
Database: Enrichr library GO Biological Process 2026
Set type: genes annotated to a Gene Ontology biological process
Resource: http://www.geneontology.org/

Genes (14):
TPD52, DRD3, NPR1, ABCB11, FBLN5, TMEM63B, VIP, TMEM63A, RIMS1, NPPB, SLC22A16, GUCA1B, PRKCI, UNC13D
